Cttnbp2nl
Mus musculus, miEAA, miRTarBase mature

microRNAs (3):
- mmu-miR-743b-3p
- mmu-miR-743a-3p
- mmu-miR-301b-3p
